# response to iron ion

Organism: Escherichia coli K-12
Source: Gene Ontology annotations
Aspect: biological process
Evidence codes: IEP expression pattern

Any process that results in a change in state or activity of a cell or an organism (in terms of movement, secretion, enzyme production, gene expression, etc.) as a result of an iron ion stimulus.

Genes annotated directly (1):
- fecB (ferric citrate ABC transporter periplasmic binding protein): acts upstream of or within, IEP PMID:6376472

Further genes annotated to more specific terms (10):
arnD, arnE, arnF, arnT, basR, basS, fecE, fepC, fhuC, ftnA

Identifier: GO:0010039
Synonyms: response to iron
Parent terms: is a response to metal ion
Child terms with annotated genes: response to iron(III) ion (6); cellular response to iron ion (4)
